# Hk2

Organism: Mus musculus
Source: miEAA, miRTarBase mature

microRNAs (9):
- mmu-miR-181b-5p
- mmu-miR-1969
- mmu-miR-329-3p
- mmu-miR-362-3p
- mmu-miR-384-3p
- mmu-miR-466f-3p
- mmu-miR-466i-3p
- mmu-miR-466m-3p
- mmu-miR-466o-3p
